Organism: Homo sapiens
Source: LncTarD

Positively regulated targets (1):
- CAV1 (caveolin 1): Head and neck squamous cell carcinoma, cell stemness(+); PMID 31807160

Regulator (lncRNA or gene): SCAT1 (S-phase cancer associated transcript 1)
